Oxalosis
Homo sapiens, DisGeNET, curated associations

UMLS: C1298681
Class: Disease or Syndrome

Associated genes (5):
- IL6 (interleukin 6): score 0.30; CTD; 1 papers
- NFKB1 (nuclear factor kappa B subunit 1): score 0.30; CTD; 1 papers
- CCL2 (C-C motif chemokine ligand 2): score 0.30; CTD; 1 papers
- CCL5 (C-C motif chemokine ligand 5): score 0.30; CTD; 1 papers
- SLC26A1 (solute carrier family 26 member 1): score 0.30; CTD; 1 papers
